# positive regulation of axon extension involved in regeneration

Organism: Mus musculus
Source: Gene Ontology annotations
Aspect: biological process
Evidence codes: IGI genetic interaction; ISO sequence orthology

Any process that activates, maintains or increases the rate of axon extension involved in regeneration.

Genes annotated directly (2):
- Ntrk3 (neurotrophic tyrosine kinase, receptor, type 3): acts upstream of or within, IGI with Ntf3 (positively regulates axon extension involved in regeneration) PMID:16142215
- Lrp1 (low density lipoprotein receptor-related protein 1): involved in, ISO

Identifier: GO:0048691
Synonyms: up regulation of axon extension involved in regeneration; up-regulation of axon extension involved in regeneration; upregulation of axon extension involved in regeneration
Parent terms: is a positive regulation of axon extension; is a positive regulation of sprouting of injured axon
Regulates: positively regulates axon extension involved in regeneration
